GOMF_OXIDOREDUCTASE_ACTIVITY_ACTING_ON_PAIRED_DONORS_WITH_INCORPORATION_OR_REDUCTION_OF_MOLECULAR_OXYGEN_REDUCED_PTERIDINE_AS_ONE_DONOR_AND_INCORPORATION_OF_ONE_ATOM_OF_OXYGEN
Mus musculus, MSigDB 2026.2.Mm, GO molecular function

oxidoreductase activity, acting on paired donors, with incorporation or reduction of molecular oxygen, reduced pteridine as one donor, and incorporation of one atom of oxygen

Exact source: GO:0016714

Members (7):
Agmo Pah Pcbd1 Pcbd2 Th Tph1 Tph2
